Organism: Drosophila melanogaster
Source: Alliance of Genome Resources curated wild-type expression

Genes expressed here (1):
- tll (tailless): (embryonic stage 11, in situ reporter) PMID:12835380

Structure: Pad10 neuroblast
Neuroblast 10 of the dorsal anterior protocerebrum.
Identifier: FBbt:00005851
Parent terms: is a dorsal anterior protocerebral neuroblast
